Gene list: PMC12646666-jci-135-176403-s293.pdf-65-PA2G4_PA2G4
Species: Homo sapiens
Database: Harmonizome dataset Rummagene Transcription Factor Associations 2026
Study: PMC12646666
Set type: transcription factor
Association: gene-transcription factor associations from automated text-mining of biomedical literature
Measurement: association by text-mining

Genes (49):
- ATP5F1A (ATP synthase F1 subunit alpha)
- SPCS2 (signal peptidase complex subunit 2)
- UBTF (upstream binding transcription factor)
- P2RY8 (P2Y receptor family member 8)
- UBA2 (ubiquitin like modifier activating enzyme 2)
- SNU13 (small nuclear ribonucleoprotein 13)
- CENPC (centromere protein C)
- FXYD5 (FXYD domain containing ion transport regulator 5)
- MEAF6 (MYST/Esa1 associated factor 6)
- MDFIC (MyoD family inhibitor domain containing)
- TRPM7 (transient receptor potential cation channel subfamily M member 7)
- HDAC1 (histone deacetylase 1)
- EID1 (EP300 interacting inhibitor of differentiation 1)
- ZNF506 (zinc finger protein 506)
- TRAM1 (translocation associated membrane protein 1)
- HMGA1 (high mobility group AT-hook 1)
- DHX9 (DExH-box helicase 9)
- SLC25A5 (solute carrier family 25 member 5)
- DUT (deoxyuridine triphosphatase)
- EFCAB14 (EF-hand calcium binding domain 14)
- PHF14 (PHD finger protein 14)
- HECTD4 (HECT domain E3 ubiquitin protein ligase 4)
- UBE2G2 (ubiquitin conjugating enzyme E2 G2)
- UBE2I (ubiquitin conjugating enzyme E2 I)
- ATP2A3 (ATPase sarcoplasmic/endoplasmic reticulum Ca2+ transporting 3)
- RBM17 (RNA binding motif protein 17)
- SPTAN1 (spectrin alpha, non-erythrocytic 1)
- SP100 (SP100 nuclear body protein)
- KLF12 (KLF transcription factor 12)
- KHSRP (KH-type splicing regulatory protein)
- CHD7 (chromodomain helicase DNA binding protein 7)
- POLE3 (DNA polymerase epsilon 3, accessory subunit)
- PABPC4 (poly(A) binding protein cytoplasmic 4)
- CYSLTR1 (cysteinyl leukotriene receptor 1)
- SRSF3 (serine and arginine rich splicing factor 3)
- ZNF800 (zinc finger protein 800)
- HEATR5B (HEAT repeat containing 5B)
- NOL7 (nucleolar protein 7)
- SUPT16H (SPT16 homolog, facilitates chromatin remodeling subunit)
- SRRM1 (serine and arginine repetitive matrix 1)
- MDN1 (midasin AAA ATPase 1)
- ANP32E (acidic nuclear phosphoprotein 32 family member E)
- ZMYND11 (zinc finger MYND-type containing 11)
- RAB29 (RAB29, member RAS oncogene family)
- RUNX3 (RUNX family transcription factor 3)
- PRDM2 (PR/SET domain 2)
- PNISR (PNN interacting serine and arginine rich protein)
- ZNF770 (zinc finger protein 770)
- ORAI2 (ORAI calcium release-activated calcium modulator 2)
